gamma-aminobutyric acid secretion
Rattus norvegicus, Gene Ontology annotations

The regulated release of gamma-aminobutyric acid by a cell or a tissue. The gamma-aminobutyric acid is the principal inhibitory neurotransmitter in the brain but is also found in several extraneural tissues.

Identifier: GO:0014051
Synonyms: GABA secretion
Parent terms: is a gamma-aminobutyric acid transport; is a acid secretion
Child terms with annotated genes: gamma-aminobutyric acid secretion, neurotransmission (5)
Aspect: biological process
Evidence codes: ISO sequence orthology; TAS traceable author statement

Genes annotated directly (1):
- Grm4 (glutamate metabotropic receptor 4): involved in, TAS PMID:11906782

Genes annotated directly: acts upstream of or within, ISO (5):
Slc32a1, Trpc4, Apba1, Cacna1a, Cacnb4

Further genes annotated to more specific terms (5):
Best1, Crh, Nf1, Pak1, Pnoc
